Organism: Arabidopsis thaliana
Source: Gene Ontology annotations
Aspect: biological process
Evidence codes: IMP mutant phenotype

Genes annotated directly (1):
- BZIP28 (Basic-leucine zipper (bZIP) transcription factor family protein): acts upstream of or within, IMP PMID:18156219

Further genes annotated to more specific terms (39):
- OS9 (ER lectin-like protein)
- HSFA2 (heat shock transcription factor A2)
- LEW1 (Undecaprenyl pyrophosphate synthetase family protein)
- AT5G06830 (uncharacterized protein)
- BAG7 (BCL-2-associated athanogene 7)
- AT1G33910 (P-loop containing nucleoside triphosphate hydrolases superfamily protein)
- AT4G15470 (Bax inhibitor-1 family protein)
- BIL4 (Bax inhibitor-1 family protein)
- UTR3 (UDP-galactose transporter 3)
- AT4G14730 (Bax inhibitor-1 family protein)
- AT5G47420 (Tryptophan RNA-binding attenuator protein-like protein)
- IRE1A (Endoribonuclease/protein kinase IRE1-like protein)
- RBL15 (RHOMBOID-like protein 15)
- BIP2 (Heat shock protein 70 (Hsp 70) family protein)
- AT1G33880 (Avirulence induced gene (AIG1) family protein)
- DER2.1 (DERLIN-2.1)
- AT1G33890 (Avirulence induced gene (AIG1) family protein)
- DER1 (DERLIN-1)
- AT1G03070 (Bax inhibitor-1 family protein)
- ERO1 (endoplasmic reticulum oxidoreductins 1)
- AT2G38025 (Cysteine proteinases superfamily protein)
- AT4G02690 (Bax inhibitor-1 family protein)
- AT1G50670 (OTU-like cysteine protease family protein)
- IRE1-1 (inositol requiring 1-1)
- ERO2 (endoplasmic reticulum oxidoreductins 2)
- BIP1 (heat shock protein 70 (Hsp 70) family protein)
- TIN1 (tunicamycin induced protein)
- AT1G09310 (plant/protein (Protein of unknown function, DUF538))
- AT3G11870 (Endoribonuclease/protein kinase IRE1-like protein)
- AGB1 (GTP binding protein beta 1)
- AT5G43710 (Glycosyl hydrolase family 47 protein)
- BIP3 (Heat shock protein 70 (Hsp 70) family protein)
- AT4G17420 (Tryptophan RNA-binding attenuator protein-like protein)
- DER2.2 (DERLIN-2.2)
- AT1G33930 (P-loop containing nucleoside triphosphate hydrolases superfamily protein)
- AT1G33900 (P-loop containing nucleoside triphosphate hydrolases superfamily protein)
- BZIP60 (basic region/leucine zipper motif 60)
- UTR1 (UDP-galactose transporter 1)
- SVB (plant/protein (Protein of unknown function, DUF538))

GO term: response to unfolded protein
Any process that results in a change in state or activity of a cell or an organism (in terms of movement, secretion, enzyme production, gene expression, etc.) as a result of an unfolded protein stimulus.
Identifier: GO:0006986
Parent terms: is a response to topologically incorrect protein
Child terms with annotated genes: cellular response to unfolded protein (40)
